Prostatic Hypertrophy
Homo sapiens, DisGeNET, all sources

UMLS: C1739363
Class: Disease or Syndrome

Score 0.3 or more (4):
- KLK3 (kallikrein related peptidase 3)
- FGF7 (fibroblast growth factor 7)
- PRL (prolactin)
- SRD5A2 (steroid 5 alpha-reductase 2)

Score 0.1 to 0.3 (13):
- AR (androgen receptor)
- CDK4 (cyclin dependent kinase 4)
- CLU (clusterin)
- ESR1 (estrogen receptor 1)
- GHRH (growth hormone releasing hormone)
- GNRH1 (gonadotropin releasing hormone 1)
- GSTP1 (glutathione S-transferase pi 1)
- IL3 (interleukin 3)
- IL5 (interleukin 5)
- IL13 (interleukin 13)
- KDR (kinase insert domain receptor)
- MYC (MYC proto-oncogene, bHLH transcription factor)
- FADD (Fas associated via death domain)

Score below 0.1, mostly text-mined (20):
EEF1A1, ADRA1A, AGER, AKT1, BRCA1, CD59, EGR1, ERBB2, PTK2B, FGD1, FGF8, GRP, HMGB1, IGF1, CXCL8, LGALS8, TP53, CXCR6, CYTL1, CXCL16
